Stk35
Mus musculus, miEAA, NPInter mature

microRNAs (6):
- mmu-miR-23a-3p
- mmu-miR-705
- mmu-miR-486a-5p
- mmu-miR-23b-3p
- mmu-miR-1982-3p
- mmu-miR-486b-5p
